# ZNF517 (zinc finger protein 517)

Organism: Homo sapiens
Source: ChEA3 tissue library, adipose
Content: genes co-expressed with the factor in samples of this tissue

Co-expressed genes (300):
FAAP100, STRN4, LMF1, DGCR2, LRRC75B, PIGQ, ZNF768, SLC27A1, TMEM129, CPTP, PIAS4, OGFR, DVL2, ZNF579, BTBD2, GTPBP3, RFNG, ATG4B, MTG2, STK11, LRRC47, PPP1R37, ZNF784, NELFA, CACTIN,
IRF2BP1, PFKL, POLRMT, SELENOO, BSG, IDUA, SLC38A10, FBXL12, TAB1, TMEM250, RP4-583P15.15, SPHK2, GNA11, ADCK5, DMPK, ADAMTS13, MBD3, MIB2, CEP170B, MTHFSD, ARSA, ZNF446, INTS11, RAB40C, RABL6,
ZC3H7B, LRFN4, PTDSS2, ZNF512B, SIX5, FASTK, LEMD2, ASPSCR1, SCAMP4, KLHL22, C8orf82, COQ8B, TMEM115, TIGD5, GATD1, ZBTB22, E4F1, TRMT61A, YIPF2, TAF6L, SIRT6, C1orf159, ZNF837, CTDP1, WFS1,
ALG12, SAMD1, PIDD1, ABHD8, MYPOP, WIZ, ABHD17A, TOM1, THAP8, SCRIB, TOLLIP, TCF25, CTBP1, ZFTRAF1, DVL1, ZNF628, ZNF408, CIAO3, PPP1R26, NAGLU, RUSF1, MAP3K10, FAM53A, FAM234A, NFKBIL1,
TP53I13, ENDOV, MAP2K2, AP5Z1, PPP2R3B, OSBPL5, TMEM79, SLC66A1, SCAP, CAPN10, MED26, FBXL8, BRICD5, NELFB, GMEB2, PANK4, KIAA2013, ARHGEF18, ABCD1, INPPL1, TEKTIP1, FPGS, RHBDD3, SLC75A1, MED29,
MOGS, TRMT2A, AP2A1, ZC3H3, DMWD, AJM1, CBX8, RAB11FIP3, CORO1B, DNAJC11, RNF40, DDA1, B3GAT3, LZTS2, URGCP, LRRC14, UBXN6, MXD4, CSNK1G2, TPGS1, DPH1, ZNF282, MAPK12, LRRC41, ZNF775,
ZDHHC8, AP3D1, RBCK1, INTS1, SDHAF1, TRMU, CCDC106, KDM4B, CLCN7, TPRA1, FCSK, ARFRP1, CHMP1A, GLI4, SF3A2, TBL3, PWWP2B, NECAB3, LRP3, ZGPAT, FZR1, NDOR1, BORCS6, GTPBP6, IGHMBP2,
SBF1, MEX3D, MLLT1, ZNF524, IGSF8, MYL5, EME2, CUL7, LONP1, SMARCD3, ANKRD24, FBXL15, LZTR1, FLYWCH1, ABHD16B, AXIN1, VPS37D, NLRX1, ZNF581, PEX6, SPRN, CDAN1, MED22, FBXW5, TSC22D4,
IMPDH1, WRAP73, GJD3, CD320, ATG9A, UCKL1, RNH1, CLUH, ACAD10, GAK, ZBTB47, PHRF1, ZNF787, CNP, PRSS53, SCAND1, INPP5E, SMPD4, RPUSD1, TMEM161A, APBA3, COMMD5, HACL2, COL5A3, HPS6,
SYDE1, MRM1, ZNF865, MIIP, B3GALT6, ABCB8, OBSL1, HS1BP3, TMEM259, SMG5, MROH6, ARFGAP1, IKBKG, UPF1, SPSB2, CDC34, GET4, MPG, PIP5K1C, PLPP7, CTU1, CBX4, SLC1A5, NR1H2, TELO2,
MRPL38, TBKBP1, MACROD1, MED25, SCYL1, HDAC10, FIZ1, SLC9A5, MICALL2, HSD11B1L, NAGPA, PRKAR1B, SARS2, LRRC45, SLC35H1, C1orf35, TMCO4, MPST, CRAT, DAPK3, SSBP4, RECQL5, CORO6, EVI5L, WDR5,
GPER1, TMUB1, DEAF1, ANKRD13B, RABEP2, KRABD3, HSD17B1, RCC1L, SELENOM, PNKP, GRINA, DNAJC5, ANKS3, SCAF1, AARS2, MLST8, TRIM65, SAC3D1, FLII, MEGF8, BLOC1S4, POMGNT2, BBS5, MLF2, RHOT2
